Curated Gene Ontology annotations of one organism (part 1 of 2)
Evidence codes: EXP inferred from experiment; HDA high-throughput direct assay; IDA direct assay; IEP expression pattern; IMP mutant phenotype; IPI physical interaction; ISS sequence or structural similarity; NAS non-traceable author statement; TAS traceable author statement

(R)-2-hydroxyglutarate (NAD+) dehydrogenase activity (molecular function, GO:0120568)
- serA (D-3-phosphoglycerate dehydrogenase): enables, ISS

(R)-citramalate synthase activity (molecular function, GO:0043714)
- cimA ((R)-citramalate synthase): enables, ISS

(S)-2-(5-amino-1-(5-phospho-D-ribosyl)imidazole-4-carboxamido) succinate lyase (fumarate-forming) activity (molecular function, GO:0070626)
- purB (Adenylosuccinate lyase): enables, ISS

15-cis-phytoene synthase activity (molecular function, GO:0046905)
- crtB (15-cis-phytoene synthase): enables, IDA PMID:8018713

2 iron, 2 sulfur cluster binding (molecular function, GO:0051537)
- slr1565 (Uncharacterized protein slr1565): enables, IDA PMID:12966069
- petF (Ferredoxin-1): enables, IDA PMID:12966069
- ssl2667 (NIF system FeS cluster assembly NifU C-terminal domain-containing protein): enables, IDA PMID:10837463
- slr1417 (Uncharacterized protein slr1417): enables, IDA PMID:12023030

2-amino-4-hydroxy-6-hydroxymethyldihydropteridine diphosphokinase activity (molecular function, GO:0003848)
- folK (2-amino-4-hydroxy-6-hydroxymethyldihydropteridine pyrophosphokinase): enables, ISS

2-methyl-6-phytyl-1,4-benzoquinone methyltransferase activity (molecular function, GO:0051741)
- sll0418 (2-methyl-6-phytyl-1,4-hydroquinone methyltransferase): enables, IMP PMID:11821038

2-methylisocitrate dehydratase activity (molecular function, GO:0047456)
- acnB (Aconitate hydratase B): enables, ISS

3'-5' DNA helicase activity (molecular function, GO:0043138)
- recG (ATP-dependent DNA helicase RecG): enables, ISS
- recQ (ATP-dependent DNA helicase RecQ): enables, ISS

3'-5' RNA helicase activity (molecular function, GO:0034458)
- crhR (RNA helicase CrhR): enables, IDA PMID:15542859

3-oxoacyl-[acyl-carrier-protein] synthase activity (molecular function, GO:0004315)
- fabF (3-oxoacyl-[acyl-carrier-protein] synthase 2): enables, ISS

4 iron, 4 sulfur cluster binding (molecular function, GO:0051539)
- hemW (Heme chaperone HemW): enables, IDA PMID:20194361
- hemN (Oxygen-independent coproporphyrinogen III oxidase): enables, IDA PMID:20194361
- ftrC (Ferredoxin-thioredoxin reductase, catalytic chain): enables, IDA PMID:14769790; enables, IDA PMID:17134703; enables, IDA PMID:19132843
- acnB: enables, ISS
- ispG (4-hydroxy-3-methylbut-2-en-1-yl diphosphate synthase (ferredoxin)): enables, ISS PMID:15792953

5'-3' DNA helicase activity (molecular function, GO:0043139)
- dnaB (Replicative DNA helicase DnaB): enables, ISS

5'-3' RNA helicase activity (molecular function, GO:0032574)
- crhR: enables, IDA PMID:15542859

5-formyltetrahydrofolate transmembrane transporter activity (molecular function, GO:0015231)
- slr0642 (Folate-biopterin transporter): enables, IDA PMID:16162503; enables, IMP PMID:19923217

ABC-type nitrate transporter activity (molecular function, GO:0015414)
- nrtD (Nitrate import ATP-binding protein NrtD): enables, ISS
- nrtC (Nitrate import ATP-binding protein NrtC): enables, ISS

ATP hydrolysis activity (molecular function, GO:0016887)
- dnaB: enables, ISS
- crhR: enables, EXP PMID:15542859
- recG: enables, ISS
- kaiC3 (Circadian clock protein KaiC3): enables, EXP PMID:31767776
- recQ: enables, ISS

ATP-dependent diacylglycerol kinase activity (molecular function, GO:0004143)
- dgkA (Diacylglycerol kinase): enables, ISS

ATP:3'-cytidine-cytidine-tRNA adenylyltransferase activity (molecular function, GO:0052929)
- sll1253 (A-adding tRNA nucleotidyltransferase): enables, EXP PMID:12370185

CC tRNA cytidylyltransferase activity (molecular function, GO:0052927)
- sll0825 (CC-adding tRNA nucleotidyltransferase): enables, EXP PMID:12370185

D-aminoacyl-tRNA deacylase activity (molecular function, GO:0051499)
- dtd3 (D-aminoacyl-tRNA deacylase): enables, EXP PMID:19332551

D-tyrosyl-tRNA(Tyr) deacylase activity (molecular function, GO:0051500)
- dtd3: enables, EXP PMID:19332551

DNA topoisomerase type II (double strand cut, ATP-hydrolyzing) activity (molecular function, GO:0003918)
- gyrB (DNA gyrase subunit B): enables, ISS

DNA-binding transcription repressor activity (molecular function, GO:0001217)
- sll0822 (SpoVT-AbrB domain-containing protein): enables, IMP PMID:22865847

FMN adenylyltransferase activity (molecular function, GO:0003919)
- ribF (Bifunctional riboflavin kinase/FMN adenylyltransferase): enables, ISS

FMN binding (molecular function, GO:0010181)
- arsH (NADPH-dependent quinone reductase ArsH): enables, ISS

L-aspartate oxidase activity (molecular function, GO:0008734)
- nadB (L-aspartate oxidase): enables, ISS

L-aspartate:2-oxoglutarate transaminase activity (molecular function, GO:0004069)
- aspC (Aspartate aminotransferase): enables, EXP PMID:24302739; enables, EXP PMID:25070637

L-glutamate dehydrogenase (NADP+) activity (molecular function, GO:0004354)
- gdhA (NADP-specific glutamate dehydrogenase): enables, ISS

N2-acetyl-L-ornithine:2-oxoglutarate 5-transaminase activity (molecular function, GO:0003992)
- argD (Acetylornithine aminotransferase): enables, EXP PMID:36982927

N6-(1,2-dicarboxyethyl)AMP AMP-lyase (fumarate-forming) activity (molecular function, GO:0004018)
- purB: enables, ISS

NAD binding (molecular function, GO:0051287)
- gap1 (Glyceraldehyde-3-phosphate dehydrogenase 1): enables, ISS
- bioU ((S)-8-amino-7-oxononanoate synthase BioU): enables, IDA PMID:32042199
- gap2 (Glyceraldehyde-3-phosphate dehydrogenase 2): enables, ISS

NAD(P)H dehydrogenase (quinone) activity (molecular function, GO:0003955)
- arsH: enables, IDA PMID:22304305

NAD+ binding (molecular function, GO:0070403)
- hom (Homoserine dehydrogenase): enables, ISS

NADH dehydrogenase (quinone) (non-electrogenic) activity (molecular function, GO:0050136)
- arsH: enables, EXP PMID:22304305

NADPH binding (molecular function, GO:0070402)
- slr0942 (Aldo/keto reductase slr0942): enables, IDA PMID:25376835

NADPH dehydrogenase (quinone) activity (molecular function, GO:0008753)
- arsH: enables, IDA PMID:22304305

RNA strand annealing activity (molecular function, GO:0033592)
- crhR: enables, IDA PMID:15542859

RNA strand-exchange activity (molecular function, GO:0034057)
- crhR: enables, IDA PMID:15542859

S-(hydroxymethyl)glutathione dehydrogenase (NAD+) activity (molecular function, GO:0106322)
- frmA (S-(hydroxymethyl)glutathione dehydrogenase): enables, ISS

S-(hydroxymethyl)glutathione dehydrogenase (NADP+) activity (molecular function, GO:0106321)
- frmA: enables, ISS

S-methyl-5-thioadenosine phosphorylase activity (molecular function, GO:0017061)
- pgeF (Peptidoglycan editing factor PgeF): enables, ISS

S-nitrosoglutathione reductase (NADH) activity (molecular function, GO:0080007)
- frmA: enables, ISS

UTP binding (molecular function, GO:0002134)
- cugP (UTP--glucose-1-phosphate uridylyltransferase): enables, IDA PMID:24727225

UTP:glucose-1-phosphate uridylyltransferase activity (molecular function, GO:0003983)
- cugP: enables, IDA PMID:24727225

aconitate hydratase activity (molecular function, GO:0003994)
- acnB: enables, ISS

acyltransferase activity (molecular function, GO:0016746)
- slr2060 (Phospholipid/glycerol acyltransferase domain-containing protein): enables, IDA PMID:16039611

adenosine deaminase activity (molecular function, GO:0004000)
- pgeF: enables, ISS

alcohol dehydrogenase (NAD+) activity (molecular function, GO:0004022)
- frmA: enables, ISS

alcohol dehydrogenase (NADP+) activity (molecular function, GO:0008106)
- slr0942: enables, IDA PMID:25376835; enables, IDA PMID:24317062
- adhA (Aldehyde reductase AdhA): enables, EXP PMID:19411329

aminopropylagmatine ureohydrolase activity (molecular function, GO:0043920)
- speB1 (N(1)-aminopropylagmatine ureohydrolase): enables, EXP PMID:37878710

argininosuccinate lyase activity (molecular function, GO:0004056)
- argH (Argininosuccinate lyase): enables, EXP PMID:35583703

argininosuccinate synthase activity (molecular function, GO:0004055)
- argG (Argininosuccinate synthase): enables, EXP PMID:38478146

arsenate reductase (glutaredoxin) activity (molecular function, GO:0008794)
- arsI2 (Arsenate reductase ArsI2): enables, EXP PMID:19304854
- arsI1 (Arsenate reductase ArsI1): enables, EXP PMID:19304854

aspartic-type endopeptidase activity (molecular function, GO:0004190)
- hofD (Prepilin leader peptidase/N-methyltransferase): enables, ISS

calcium:proton antiporter activity (molecular function, GO:0015369)
- slr1336 (Ca(2+)/H(+) antiporter): enables, IDA PMID:14559898

carbamate kinase activity (molecular function, GO:0008804)
- arcC (Carbamate kinase): enables, ISS

carbonate dehydratase activity (molecular function, GO:0004089)
- ccaA (Carbonic anhydrase): enables, IDA PMID:9617794; enables, EXP PMID:17993516
- ccmM (Carboxysome assembly protein CcmM): NOT enables, IDA PMID:17993516; NOT enables, IDA

carbonyl reductase (NADPH) activity (molecular function, GO:0004090)
- slr0942: enables, EXP PMID:24317062; enables, EXP PMID:25376835

chlorophyll binding (molecular function, GO:0016168)
- hliD (High light-inducible protein HliD): enables, IDA PMID:25706339
- hliA (High light-inducible protein HliA): enables, IDA PMID:35218444
- hliC (High light-inducible protein HliC): enables, IDA PMID:35218444
- hliB (High light-inducible protein HliB): enables, IDA PMID:35218444

copper ion binding (molecular function, GO:0005507)
- ssr2857 (HMA domain-containing protein): enables, IDA PMID:14711369
- pacS (Probable copper-transporting ATPase PacS): enables, IDA PMID:11739376

coproporphyrinogen dehydrogenase activity (molecular function, GO:0051989)
- hemN: enables, IDA PMID:20194361

coproporphyrinogen oxidase activity (molecular function, GO:0004109)
- hemF (Oxygen-dependent coproporphyrinogen-III oxidase): enables, IDA PMID:20194361

cyclic pyranopterin monophosphate synthase activity (molecular function, GO:0061799)
- moaC/mobA (Molybdenum cofactor biosynthesis bifunctional protein): enables, ISS

deaminated glutathione amidase activity (molecular function, GO:0110050)
- sll0601 (Deaminated glutathione amidase): enables, ISS

electron transfer activity (molecular function, GO:0009055)
- ftrC: enables, IDA PMID:14769790; enables, IDA PMID:19132843; enables, IDA PMID:17611542

enoyl-[acyl-carrier-protein] reductase (NADH) activity (molecular function, GO:0004318)
- fabI (Enoyl-[acyl-carrier-protein] reductase [NADH] FabI): enables, ISS

enzyme binding (molecular function, GO:0019899)
- ssl1911 (Glutamine synthetase inactivating factor IF7): enables, IPI with UniProtKB:P77961 PMID:12824490; enables, IPI with UniProtKB:P77961 PMID:21992216
- sll1515 (DUF4278 domain-containing protein): enables, IPI with UniProtKB:P77961 PMID:21992216

enzyme inhibitor activity (molecular function, GO:0004857)
- ssl1911: enables, IPI with UniProtKB:P77961 PMID:10377385
- sll1515: enables, IPI with UniProtKB:P77961 PMID:10377385

fatty acyl-CoA hydrolase activity (molecular function, GO:0047617)
- slr0204 (1,4-dihydroxy-2-naphthoyl-CoA hydrolase): enables, IDA PMID:19321747

ferredoxin-thioredoxin reductase activity (molecular function, GO:0103012)
- ftrC: enables, IDA PMID:14769790; enables, IDA PMID:19132843; enables, IDA PMID:19908864

ferric-chelate reductase (NADPH) activity (molecular function, GO:0052851)
- arsH: enables, IDA PMID:24861149

ferroxidase activity (molecular function, GO:0004322)
- bfrA (Bacterial ferritin): enables, ISS

folic acid transmembrane transporter activity (molecular function, GO:0008517)
- slr0642: enables, IDA PMID:16162503

glyceraldehyde-3-phosphate dehydrogenase (NAD+) (phosphorylating) activity (molecular function, GO:0004365)
- gap1: enables, ISS
- gap2: enables, EXP PMID:9226260; enables, ISS

glyceraldehyde-3-phosphate dehydrogenase (NADP+) (phosphorylating) activity (molecular function, GO:0047100)
- gap2: enables, EXP PMID:9226260

glycerol kinase activity (molecular function, GO:0004370)
- glpK (Glycerol kinase): enables, ISS

hexosyltransferase activity (molecular function, GO:0016758)
- sll1377 (Beta-monoglucosyldiacylglycerol synthase): enables, IDA PMID:16714404

homogentisate phytyltransferase activity (molecular function, GO:0010176)
- slr1736 (Homogentisate phytyltransferase): enables, EXP PMID:12011362

homoserine dehydrogenase activity (molecular function, GO:0004412)
- hom: enables, ISS

identical protein binding (molecular function, GO:0042802)
- slr0787 (Bifunctional NMN adenylyltransferase/Nudix hydrolase): enables, IPI with UniProtKB:Q55928 PMID:18275811
- slr1198 (Thioredoxin domain-containing protein): enables, IPI with UniProtKB:P73348 PMID:15509585; enables, IPI with UniProtKB:P73348 PMID:19820102
- slr1270 (Outer membrane efflux protein): enables, IPI with UniProtKB:P74182 PMID:25218435
- fabI: enables, ISS
- tyrA (Prephenate/arogenate dehydrogenase domain-containing protein): enables, IPI with UniProtKB:P73906 PMID:16615917
- ccaA: enables, IPI with UniProtKB:Q54735 PMID:17993516
- kaiB1 (Circadian clock oscillator protein KaiB1): enables, IPI with UniProtKB:P74645 PMID:15716274
- psbF (Cytochrome b559 subunit beta): enables, IPI with UniProtKB:P09191 PMID:15950240; enables, IPI with UniProtKB:P09191 PMID:23583446
- slr1694 (BLUF domain-containing protein): enables, IPI with UniProtKB:P74295 PMID:16002996; enables, IPI with UniProtKB:P74295 PMID:18000013; enables, IPI with UniProtKB:P74295 PMID:18695243
- ftsZ (Cell division protein FtsZ): enables, IPI with UniProtKB:P73456 PMID:15130131
- slr1417: enables, IDA PMID:1203030
- cyaA (Guanylate cyclase domain-containing protein): enables, IPI with UniProtKB:P72951 PMID:18840690
- hhoA (Putative serine protease HhoA): enables, IPI with UniProtKB:P72780 PMID:17616590
- sll1621 (Peroxiredoxin sll1621): enables, IPI with UniProtKB:P73728 PMID:15509585; enables, IPI with UniProtKB:P73728 PMID:19820102
- cph1 (Phytochrome-like protein Cph1): enables, IPI with UniProtKB:Q55168 PMID:11532008; enables, IPI with UniProtKB:Q55168 PMID:12741847; enables, IPI with UniProtKB:Q55168 PMID:15641769

iron ion binding (molecular function, GO:0005506)
- slr1417: enables, IDA PMID:12023030

isocitrate dehydrogenase (NADP+) activity (molecular function, GO:0004450)
- icd (Isocitrate dehydrogenase [NADP]): enables, EXP PMID:1730247

kinase activity (molecular function, GO:0016301)
- kaiC1 (Circadian clock oscillator protein KaiC 1): enables, ISS

long-chain fatty acyl-CoA hydrolase activity (molecular function, GO:0052816)
- slr0204: NOT enables, IDA PMID:19321747

lysophosphatidic acid acyltransferase activity (molecular function, GO:0042171)
- sll1848 (1-acyl-sn-glycerol-3-phosphate acyltransferase): enables, IDA PMID:16039611

mRNA 3'-UTR binding (molecular function, GO:0003730)
- acnB: enables, ISS

mRNA binding (molecular function, GO:0003729)
- acnB: enables, ISS

magnesium ion binding (molecular function, GO:0000287)
- sll1377: enables, IDA PMID:16714404

methotrexate transmembrane transporter activity (molecular function, GO:0015350)
- slr0642: enables, IDA PMID:16162503

molecular adaptor activity (molecular function, GO:0060090)
- ssl1911: enables, IDA PMID:12824490; enables, EXP PMID:12824490

molecular function inhibitor activity (molecular function, GO:0140678)
- sll1515: enables, EXP PMID:21992216

nitric oxide reductase activity (molecular function, GO:0016966)
- norB (Nitric oxide reductase subunit B cytochrome c-like domain-containing protein): enables, IMP PMID:11823206

ornithine cyclodeaminase activity (molecular function, GO:0008473)
- argZ (Bifunctional arginine dihydrolase/ornithine cyclodeaminase ArgZ): enables, ISS

peptidoglycan glycosyltransferase activity (molecular function, GO:0008955)
- ftsW (Probable peptidoglycan glycosyltransferase FtsW): enables, ISS

phosphatidate cytidylyltransferase activity (molecular function, GO:0004605)
- cdsA (Phosphatidate cytidylyltransferase): enables, ISS

phosphoglycerate dehydrogenase activity (molecular function, GO:0004617)
- serA: enables, ISS

phosphorelay sensor kinase activity (molecular function, GO:0000155)
- cph1: enables, IDA PMID:9278513

phytol kinase activity (molecular function, GO:0010276)
- vte5 (Phytol kinase): enables, IDA PMID:16361393

pigment binding (molecular function, GO:0031409)
- hliD: enables, IDA PMID:25706339

protein binding (molecular function, GO:0005515)
- glnB (Nitrogen regulatory protein P-II): enables, IPI with UniProtKB:P73148 PMID:16109709; enables, IPI with UniProtKB:P73148 PMID:18000013
- argG: enables, IPI with UniProtKB:P52231 PMID:14673118; enables, IPI with UniProtKB:P52231 PMID:16526092
- tuf (Elongation factor Tu): enables, IPI with UniProtKB:P52231 PMID:14673118; enables, IPI with UniProtKB:P52231 PMID:16526092; enables, IPI with UniProtKB:P52231 PMID:17922517
- cbbL (Ribulose bisphosphate carboxylase large chain): enables, IPI with UniProtKB:P52231 PMID:14673118; enables, IPI with UniProtKB:P52231 PMID:17922517
- sir (Sulfite reductase [ferredoxin]): enables, IPI with UniProtKB:P52231 PMID:14673118; enables, IPI with UniProtKB:P52231 PMID:17922517
- frp (Fluorescence recovery protein): enables, IPI with UniProtKB:P74102 PMID:20534537
- slr1693 (Response regulatory domain-containing protein): enables, IPI with UniProtKB:P74295 PMID:16002996; enables, IPI with UniProtKB:P74295 PMID:18000013; enables, IPI with UniProtKB:P74295 PMID:18695243
- glnA (Glutamine synthetase): enables, IPI with UniProtKB:P73124 PMID:12824490; enables, IPI with UniProtKB:P73124 PMID:10377385; enables, IPI with UniProtKB:P72975 PMID:10377385
- sll0662 (Ferredoxin): enables, IPI with UniProtKB:P73492 PMID:19040637
- slr1565: enables, IPI with UniProtKB:P72742 PMID:12023030; enables, IPI with UniProtKB:P72742 PMID:12966069; enables, IPI with UniProtKB:P72742 PMID:18000013
- rpsC (Small ribosomal subunit protein uS3): enables, IPI with UniProtKB:P52231 PMID:14673118; enables, IPI with UniProtKB:P52231 PMID:16526092; enables, IPI with UniProtKB:P52231 PMID:17922517
- slr1963 (Orange carotenoid-binding protein): enables, IPI with UniProtKB:P74103 PMID:20534537
- slr1198: enables, IPI with UniProtKB:P73263 PMID:15509585; enables, IPI with UniProtKB:P52231 PMID:16526092; enables, IPI with UniProtKB:P52232 PMID:16526092
- sll0169 (J domain-containing protein): enables, IPI with UniProtKB:P73456 PMID:15130131; enables, IPI with UniProtKB:P73117 PMID:19542290; enables, IPI with UniProtKB:P73457 PMID:19542290
- apcE (Phycobiliprotein ApcE): enables, IPI with UniProtKB:P52231 PMID:14673118; enables, IPI with UniProtKB:P52231 PMID:17922517
- groEL1 (Chaperonin GroEL 1): enables, IPI with UniProtKB:P52231 PMID:14673118; enables, IPI with UniProtKB:P52231 PMID:17922517
- ftrC: enables, IPI with UniProtKB:P07591 PMID:17611542; enables, IPI with UniProtKB:P09856 PMID:17611542; enables, IPI with UniProtKB:P27320 PMID:17611542
- rfbD (GDP-mannose 4,6-dehydratase): enables, IPI with UniProtKB:P52231 PMID:14673118; enables, IPI with UniProtKB:P52231 PMID:16526092
- rcp1 (Response regulator Rcp1): enables, IPI with UniProtKB:Q55168 PMID:11532008; enables, IPI with UniProtKB:Q55168 PMID:9278513
- slr0848 (Cell division initiation protein): enables, IPI with UniProtKB:Q55559 PMID:19737354
- ccaA: enables, IPI with UniProtKB:P72758 (occurs in carboxysome) PMID:17993516; enables, IPI with UniProtKB:P72758 (occurs in carboxysome) PMID:18000013
- gltB (Ferredoxin-dependent glutamate synthase 1): enables, IPI with UniProtKB:P52231 PMID:14673118
- ssr2857: enables, IPI with UniProtKB:P73241 PMID:11739376; enables, IPI with UniProtKB:P74512 PMID:11739376; enables, IPI with UniProtKB:P73241 PMID:14711369
- sll0822: enables, IPI with UniProtKB:P74426 PMID:18000013; enables, IPI with UniProtKB:P74426 PMID:21642457
- sepF (Cell division protein SepF): enables, IPI with UniProtKB:Q55559 PMID:19737354
- fusA (Elongation factor G 1): enables, IPI with UniProtKB:P52231 PMID:14673118; enables, IPI with UniProtKB:P52231 PMID:16526092
- ftrV (Ferredoxin-thioredoxin reductase, variable chain): enables, IPI with UniProtKB:Q55389 PMID:10649999; enables, IPI with UniProtKB:P27320 PMID:17134703; enables, IPI with UniProtKB:P27320 PMID:17611542
- petF: enables, IPI with UniProtKB:Q55389 PMID:14769790; enables, IPI with UniProtKB:Q55781 PMID:17134703; enables, IPI with UniProtKB:Q55389 PMID:17611542
- pgm (Phosphoglucomutase): enables, IPI with UniProtKB:P52231 PMID:14673118; enables, IPI with UniProtKB:P52231 PMID:16526092
- slr1694: enables, IPI with UniProtKB:P74294 PMID:16002996; enables, IPI with UniProtKB:P74294 PMID:18000013; enables, IPI with UniProtKB:P74294 PMID:18695243
- slr1098 (HEAT repeat domain-containing protein): enables, IPI with UniProtKB:P74596 PMID:12023030; enables, IPI with UniProtKB:P74596 PMID:12966069; enables, IPI with UniProtKB:P74596 PMID:18000013
- slr0233 (Thioredoxin-like protein slr0233): enables, IPI with UniProtKB:P73348 PMID:16526092; enables, IPI with UniProtKB:P73728 PMID:16526092; enables, IPI with UniProtKB:P73348 PMID:19820102
- rpoD (RNA polymerase sigma-70 domain-containing protein): enables, IPI with UniProtKB:P73020 PMID:19342483
- slr1139 (Thioredoxin-like protein slr1139): enables, IPI with UniProtKB:P73348 PMID:15509585; enables, IPI with UniProtKB:P73728 PMID:15509585; enables, IPI with UniProtKB:P73348 PMID:16526092
- trxA (Thioredoxin): enables, IPI with UniProtKB:P28371 PMID:14673118; enables, IPI with UniProtKB:P54205 PMID:14673118; enables, IPI with UniProtKB:P55037 PMID:14673118
- ssr2061 (Probable glutaredoxin ssr2061): enables, IPI with UniProtKB:Q55980 PMID:19040637
- ftsZ: enables, IPI with UniProtKB:Q55559 PMID:15130131
- sll1939 (Sll1939 protein): enables, IPI with UniProtKB:Q55559 PMID:19737354
- slr1950 (HMA domain-containing protein): enables, IPI with UniProtKB:P73213 PMID:11739376; enables, IPI with UniProtKB:P73213 PMID:14711369
- pacS: enables, IPI with UniProtKB:P73213 PMID:11739376; enables, IPI with UniProtKB:P73213 PMID:14711369; enables, IPI with UniProtKB:P73213 PMID:16707580
- sll0359 (SpoVT-AbrB domain-containing protein): enables, IPI with UniProtKB:Q55432 PMID:18000013; enables, IPI with UniProtKB:Q55432 PMID:21642457
- chlH (magnesium chelatase): enables, IPI with UniProtKB:Q55525 PMID:19342483
- sll1621: enables, IPI with UniProtKB:P52231 PMID:14673118; enables, IPI with UniProtKB:P73263 PMID:15509585; enables, IPI with UniProtKB:P52231 PMID:16526092
- cph1: enables, IPI with UniProtKB:Q55169 PMID:11532008; enables, IPI with UniProtKB:Q55169 PMID:9278513
- sll1632 (POTRA domain-containing protein): enables, IPI with UniProtKB:P73117 PMID:19542290; enables, IPI with UniProtKB:Q55559 PMID:19542290; enables, IPI with UniProtKB:P73117 PMID:19737354
- sll0985 (Potassium efflux system KefA protein / Small-conductance mechanosensitive channel): enables, IPI with UniProtKB:Q55247 PMID:16109709; enables, IPI with UniProtKB:Q55247 PMID:18000013
- ccmN (Carboxysome assembly protein CcmN): enables, IPI with UniProtKB:P72758 PMID:17993516; enables, IPI with UniProtKB:P72758 PMID:18000013
- ftsI (Penicillin-binding protein): enables, IPI with UniProtKB:P73457 PMID:19542290; enables, IPI with UniProtKB:Q55559 PMID:19542290; enables, IPI with UniProtKB:P73457 PMID:19737354
- psaD (Photosystem I reaction center subunit II): enables, IPI with UniProtKB:P27320 PMID:8144501; enables, IPI with UniProtKB:P27320 PMID:8641281
- ccmM: enables, IPI with UniProtKB:P52231 PMID:14673118; enables, IPI with UniProtKB:P52231 PMID:17922517; enables, IPI with UniProtKB:P72757 PMID:17993516

protein histidine kinase activity (molecular function, GO:0004673)
- hik2 (Sensor histidine kinase Hik2): enables, EXP PMID:25714549; enables, EXP PMID:26904089
- rppB (Sensor histidine kinase RppB): enables, ISS
- hik34 (Sensor histidine kinase Hik34): enables, EXP PMID:15965020
- cikA (Circadian input-output histidine kinase CikA): enables, ISS

protein homodimerization activity (molecular function, GO:0042803)
- cphB (Cyanophycinase): enables, IDA PMID:19591842
- phoU (Phosphate-specific transport system accessory protein PhoU homolog): enables, ISS
- hemF: enables, ISS
- hpf (Ribosome hibernation promotion factor): enables, IDA (has input UniProtKB:P74518) PMID:30563168; enables, EXP (has input UniProtKB:P74518) PMID:30563168

Organism: Synechocystis sp. PCC 6803 substr. Kazusa
